# negative regulation of anoikis

Organism: Xenopus tropicalis
Source: Gene Ontology annotations
Aspect: biological process
Evidence codes: IBA biological aspect of ancestor

Any process that stops, prevents or reduces the frequency, rate or extent of anoikis.

Genes annotated directly (1):
- ptrh2 (peptidyl-tRNA hydrolase 2): involved in, IBA

Identifier: GO:2000811
Synonyms: negative regulation of detachment induced cell death; negative regulation of suspension induced apoptosis
Parent terms: is a negative regulation of apoptotic process; is a regulation of anoikis
Regulates: negatively regulates anoikis
